# hsa-miR-4760-5p

Organism: Homo sapiens
Source: Harmonizome dataset TargetScan Predicted Nonconserved microRNA Targets
Set type: microRNA
Association: target gene-microRNA associations predicted using nonconserved miRNA seed sequences
Measurement: association by computational motif search

Genes (394):
COPS3, DEK, DFFA, ETV1, LEP, PABPC3, HNRNPLL, PCDH7, NMU, FMO3, UNC80, GK5, ATR, PARG, PATL2, KCNA4, IFT57, USH2A, LRRC31, C4orf17, JRKL, KCNJ16, AFG1L, COL15A1, FOXJ1,
ZFP91, SUSD5, SNRPA1, DNAAF4, ARID2, RNF114, SEC22C, PEX1, PAPSS1, RIOK2, METTL21C, KERA, APOOL, NMUR1, VNN1, THAP12, SLC28A3, SLC1A1, MTERF1, GMCL1, C1orf141, RAX2, AMD1, CHUK, MSR1,
ZMYM5, KNSTRN, NTS, BLTP3B, WDR72, FKBP7, IER5L, CSRP3, FXYD3, HS3ST1, PITRM1, PABPC4L, EMB, CCNT2, F13B, ANKRD46, PITPNC1, PEA15, KATNAL1, TJP1, CDCA4, BTBD6, KIAA0232, SLC25A46, LAMA4,
YES1, MTNAP1, ITGB8, FRAS1, PPP1R15B, GAS2, EIF3A, CC2D2A, CFHR5, TFAM, FSTL1, CD44, NGLY1, ABCG2, RYR2, HCFC1, VPS13A, HESX1, SEC23B, CREBL2, SLC26A7, VEPH1, AQP4, ADK, MKRN1,
PTHLH, HOXA4, TMEM39A, TSPYL1, P2RY12, CRYGB, TCHHL1, FERRY3, SCP2, COL10A1, ZNF33A, COMT, CREB3L2, FAM13C, SLC25A40, C5orf47, TMEM67, ASNS, VWDE, KIAA0319, SYCP3, FOXP2, METTL14, WDR17, MIMS2,
COL11A1, TARDBP, FBXW2, ZNF761, SULT6B1, GABRG2, HADHB, PAX4, NPEPPS, UBE2I, PARP14, LGALS3, RAB9A, SLC39A6, WDR88, MMP10, RHOT1, ABHD5, TBL1XR1, RUFY2, SLC35A3, ACE2, INSC, DELEC1, CCDC43,
RFPL1, DYNLT1, SCN9A, SLC71A1, KLHL31, GTF3C3, NAA20, SEPTIN2, MRPS14, MPP4, YME1L1, CCDC88A, HAS3, CHD1, TRIM36, PRL, NAA15, THRB, SLC2A13, ASB14, MCUR1, ZNF33B, TM4SF20, TUSC1, PDLIM3,
EGR1, PSD3, ZDHHC21, SYNE1, MAGEA10, MIPOL1, HTR2A, SERTAD2, LACTB2, PPM1E, OMD, RUFY3, KDM3B, CENPU, CALCRL, TK2, SANBR, CXCL13, MKNK2, N4BP2L2, LYPLAL1, GSDME, ARHGAP31, ACSS3, CEP104,
SLC16A1, MTRNR2L7, RCOR2, TMEM33, TRPM8, ALX1, CCL7, PYCR1, TMEM106B, RAB33B, GPANK1, GGPS1, KRT5, MELK, RABGGTB, CIMIP6, TXNRD3, OR11A1, UHRF2, CCDC186, ABCA5, OTC, ZNF267, KRT38, HSDL2,
DDX18, ZNF17, LHFPL2, ZCWPW2, SACS, MCF2L, TSSK4, KIF5C, BCO2, ZMYM1, LEKR1, KCNQ5, ZNF749, MARCHF1, IFNGR1, UBE2J1, GALNT4, SLC24A4, ABI3BP, GRIA4, NRG4, TMEM185B, ZBED11, MAP2K1, POC1B-GALNT4,
PPIP5K2, RFPL2, MRE11, CNGB3, SREK1IP1, MAIP1, KCNMA1, PTS, C6orf120, KCNK6, APOF, CXCL11, ZBTB1, ELAVL1, PIAS1, RDX, ERBIN, CALD1, DSG1, IPO5, TOR1AIP2, FUCA1, ANOS1, FGFR1, ZSCAN29,
UMODL1, SLC2A9, SCEL, KIAA0408, ZNF697, GCSAM, KDSR, RPGRIP1, ARHGEF28, TSPAN2, EPB42, TRIM9, PTPRC, MAGEB3, PAPPA, CAPN13, SCRG1, MMAA, ITK, PSME3IP1, NKIRAS1, ARPP19, ANLN, TEX15, ZNF333,
SAMD9, ECM2, PTPN21, MAP4, AQP11, TMEM229A, FGF12, IBTK, NEUROD6, ZFYVE28, USP25, LGR4, FNDC3B, ZNF662, PPP4R3B, ZNF317, GOPC, HLA-DPB1, TTF2, ZNF845, AKAP12, ENPEP, STK4, ST6GAL2, RIPOR1,
DENND4A, S100A10, APBB2, IDS, NAALAD2, FBXW11, CXCL9, ATL2, IL24, TRHDE, TANC1, PAK5, AKAIN1, OR51E1, SENP6, TMC1, CCDC34, ZNF655, SLC16A6, MARCHF7, PLSCR4, CMPK1, RALGAPA1, VPS36, PAM,
TTC21B, ADAT2, CHD9, ZNF175, UBLCP1, CNOT6L, SLC5A7, MED29, DTWD2, ACADM, RAB8B, PEX12, PIK3C2A, PRKAG1, SLC13A1, SLITRK4, KLHL5, PRG4, TADA2B, SLFN11, UBE2G2, IL17D, LOC389831, ANGPTL1, NOTCH2,
DYNLRB2, ATP6V1E1, NDNF, ANKRD36B, TET1, SPRED1, XKR6, SIRPG, BCLAF3, VDAC1, GTSF1, ZNF860, ORC5, SLC6A15, IQUB, CYP3A5, HAPSTR1, CWH43, RBM12B

Link: http://www.targetscan.org/cgi-bin/targetscan/vert_70/targetscan.cgi?mirg=hsa-miR-4760-5p
